endothelin receptor activity
Mus musculus, Gene Ontology annotations

Combining with endothelin and transmitting the signal across the membrane by activating an associated G-protein; promotes the exchange of GDP for GTP on the alpha subunit of a heterotrimeric G-protein complex.

Identifier: GO:0004962
Parent terms: is a G protein-coupled peptide receptor activity
Aspect: molecular function
Evidence codes: IBA biological aspect of ancestor; IDA direct assay; IEA electronic annotation; IMP mutant phenotype; ISO sequence orthology

Genes annotated directly (3):
- Ednra (endothelin receptor type A): enables, IMP (part of endothelin receptor signaling pathway; occurs in podocyte) PMID:24722437; IMP PMID:9449664; IEA; IBA; 1 more
- Ednrb (endothelin receptor type B): enables, IMP (occurs in renal proximal convoluted tubule) PMID:11413164; IDA PMID:12441350; IMP (part of endothelin receptor signaling pathway; occurs in podocyte) PMID:24722437; IEA; 2 more
- Fbxw7as1 (F-box and WD-40 domain protein 7 antisense transcript 1): enables, IDA PMID:16293765; ISO
